neuronal ceroid lipofuscinosis 1
Homo sapiens, Alliance of Genome Resources disease annotations

A neuronal ceroid lipofuscinosis that is characterized by variable age of onset of symptoms (progressive dementia, seizures, and progressive visual failure) and lipopigment pattern of granular osmiophilic deposits, and has material basis in homozygous or compound heterozygous mutation in the PPT1 gene on chromosome 1p34.

Identifier: DOID:0110721
Synonyms: CLN1; INCL; infantile neuronal ceroid lipofuscinosis (INCL); neuronal ceroid lipofuscinosis 1, infantile; neuronal ceroid lipofuscinosis 1, variable age of onset; neuronal ceroid lipofuscinosis, infantile
Parent terms: is a autosomal recessive disease; is a neuronal ceroid lipofuscinosis
Evidence codes: IAGP association of genotype and phenotype; IEA electronic annotation

Associated genes (2):
- PPT1 (palmitoyl-protein thioesterase 1): implicated via orthology, IEA based on Ppt1 (Dme), Ppt1 (Mmu) | implicated, IAGP
- CLN3 (CLN3 lysosomal/endosomal transmembrane protein, battenin): implicated via orthology, IEA based on Cln3 (Dme)
